Transcription factor: ZNF689 (zinc finger protein 689)
Species: Homo sapiens
Database: ChEA3 tissue library, retina
Content: genes co-expressed with the factor in samples of this tissue

Co-expressed genes (300):
ZCCHC3 HSBP1 PATZ1 ZNF821 ZNF48 NIPSNAP1 PAGR1 SMARCB1 PARP16 GABARAP STRADA ZNF629 MAZ CACNG1 DLL3 SGF29 CIB2 SYT4 ELP5 ARPP19 POLDIP3 EIF3L ZNF416 DHX40 RPS11
EDC3 SYNGR4 CFDP1 CIAPIN1 DCAF7 PI4KAP2 ANP32A KAT8 C18ORF21 CTD-2207O23.12 LRRC75A CALML4 MRPL46 RTL6 MAP2K4 CDK5R1 XRCC1 AXIN2 ACTR10 TUBB3 ZNF764 ZMYM3 SUPT4H1 RPL39 ZNF180
LCMT1 SALL2 CHRNA5 MED24 COIL KDM8 KLF13 IFT52 METTL9 AARSD1 ZNF627 PET100 NKIRAS2 RNF5 ZNF607 GRIN2D SMG8 HIC2 SKIC8 ZKSCAN2 MORF4L1 SUSD2 SKA2 ATP5PO H1-0
RPL17 SMARCA4 CACNG6 TMEM132E LYSMD4 DLK1 CERK RPS17 TSPYL4 CCDC33 ZNF232 ALPK3 BCRP3 MAGED2 HMG20A ARL2BP PIGU SHLD1 UQCRC2 ZNF582 GID8 VPS33B HDHD2 GALP ZNF304
ZNF222 ARMCX1 WASH4P CENPV ESD GSPT2 FAM32A H3P16 MAGED4 CBFA2T3 EPX RPL4 CS SLC7A6OS ZBTB14 AMER1 RAX SREBF2 ODAD4 SUMO2 MTNAP1 DLG3 SNN SIAH1 RP11-572P18.1
BLMH VSIG10L IST1 PWWP3B MAP2K6 RPL27 MKS1 SNRNP25 DCX ZFP90 COX5A CABP7 DRG1 AMZ2P1 C19orf12 UNK TM6SF2 TRPC5 OLIG1 RPS25 PNMA1 RTL5 RPL36A SVBP RAMAC
RND2 ZSCAN2 ZNF710 CHODL INSM1 PRTG SLC7A10 GSTA4 N4BP1 NBDY IFT27 RPL23 ATP6V1G1 GNG8 GDI1 UBE2E3 PGRMC1 CLEC18C RPS15A KAT14 TMEM97 GLRA4 COPZ1 CASC3 AP3S2
HEATR6 MPI ZNF671 TPSG1 UBE2R2 LIMD2 TRIP4 RSPH14 ZNF174 RABEP1 NHLH1 SH2D7 ZFP1 ULK2 RAB33A SMARCE1 MAGED4B ATP5MJ IGF2BP1 CRABP1 ZNF784 ENOX2 MAPK6 ZNF134 APEX1
GOLGA2P10 LYRM1 NDN SRR PFN2 ATXN10 CTD-2369P2.12 CLEC18A PRRT2 RNF167 TMSB15B PIP4K2B IREB2 ANAPC13 PIN4 GYG2 FAM219B CBX2 TMEM121B MFAP1 SOX3 RPL26 UBL7 TRO DCTN5
MRPL27 TCEAL7 VANGL2 RMDN3 TMEM31 RBMX NUDT11 RBP1 MAGEH1 MEX3C PHF21B CPXM1 VBP1 NCOA5 HAUS1 CACNG4 THRB FIZ1 TRAPPC2B ATP5MC1 CHRNB4 RPL9P8 SEPTIN5 FUZ SEMA4G
SLC25A29 SHBG RPL38 MAGEL2 GOLGA2P7 MPND SARM1 TMEM254 PAFAH1B3 FNDC5 ZNF18 ZIK1 RP11-364B14.3 PRPSAP2 UBB VDAC3 CCDC97 GLOD4 MIB1 DYNLL2 RPL24 PROCA1 ADAM11 ISLR2 RPS13
CTC-448F2.6 SPG21 CRAMP1 IFT140 IPO5P1 COA3 IGFBPL1 YBEY AMZ2 SYT7 RPS27 ERG28 SHD SEMA6D KCTD2 FADS1 OLIG3 NUP93 CD24 MLLT11 RP11-15H20.8 LPAR2 HCRT DENND6B ZNF287
